Organism: Homo sapiens
Source: Enrichr library DisGeNET
Set type: genes associated with a disease
Resource: https://www.disgenet.org

Genes (65):
TGFBR1, COMT, HPGD, PLOD1, NELFA, FGFR2, SMAD3, EFEMP2, PEPD, DSE, CNTN1, B3GALT6, PIEZO2, AKT1, GP1BB, SKI, FBN2, ZNF469, TGFB2, CTSC, ATP6V1E1, FGFR3, ARVCF, SATB2, CBS,
UPF3B, RREB1, LETM1, CHRNG, SLC2A10, COL2A1, COL11A1, SEC24C, ZDHHC9, B4GALT7, TBX1, MTM1, NSD2, PTEN, SIN3A, PYCR2, FBLN5, UFD1, VPS13B, POR, CYP26B1, SH2B1, HERC1, FZD4, HIRA,
PQBP1, JMJD1C, TGFB3, RET, FLNA, AMER1, TGFBR2, FBN1, HSD17B10, NPR2, MED12, SMARCE1, UBE3B, CHST14, SCARF2

Gene list: Arachnodactyly
